# interstitial lung disease

Organism: Homo sapiens
Source: Harmonizome dataset GWASdb SNP-Disease Associations
Set type: disease
Association: gene-disease associations by manual GWAS curation
Measurement: genetic association by data aggregation from genome-wide association and other genetic association studies

Genes (54):
MUC5B, DSP, TOLLIP, TERT, MAPT, ZKSCAN1, LRRC34, DPP9, FAM13A, IVD, MYNN, ACTRT3, CSMD1, ATP11A, AKAP13, DISP2, STN1, BTNL2, SPPL2C, CRHR1, KANSL1, DEPTOR, NSF, WNT3, CTNNA3,
MCM7, SRGAP3, CAPN2, MAD1L1, LRP2, NOTCH4, CPT1C, KNSTRN, FER, RNF5, LRRC4C, MAPT-AS1, RBFOX1, KDM4C, LNPK, CNTLN, RIOK1, PPT2, L3MBTL3, HBEGF, PCDHA9, TGM4, BAHD1, FKBP5, JPH3,
MAPK10, CHD4, FAT1, ATP6V1G3

Link: http://jjwanglab.org/gwasdb/gwasdb2/gwasdb2/go_trait/DOID:3082
